Set: GOBP_ACYL_COA_BIOSYNTHETIC_PROCESS
Species: Mus musculus
Database: MSigDB 2026.2.Mm, GO biological process
Description: acyl-CoA biosynthetic process
Exact source: GO:0071616

Members (46):
Dld, Sirt4, Pdk3, Vdac1, Pdha2, Pdha1, Pdpr, Pdhx, Mcee, Pdk4, Acss1, Elovl1, Elovl6, Mpc2, Pcca, Bckdk, Dlat, Acss2, Acat1, Dip2a, Fasn, Acly, Elovl5, Mlycd, Acacb,
Acaca, Pdp1, Mmut, Acsl1, Pdk1, Ogdh, Elovl4, Elovl7, Acsl6, Ppcs, Pdk2, Acsl4, Mpc1, Pdhb, Elovl3, Pgk1, Acsl5, Dlst, Snca, Gcdh, Tpk1
